# twin sensillum of margin 2

Organism: Drosophila melanogaster
Source: FlyBase phenotype annotations (phenotypic class, or the anatomical structure affected)

One of two large campaniform sensilla at the most distal point of the wing margin of the distal costa. It is innervated by the second born of the twin sensilla neurons (Murray et al., 1984).

Genes whose perturbation gives this phenotype (2):
- N (Notch): N<Ax-E2> PMID:2209462; N<Ax-59b> PMID:2209462; N<Ax-1> PMID:2209462; 1 more
- ara (araucan): ara<DFM3> PMID:8620542

Identifier: FBbt:00004339
Synonyms: p-DSM; proximal twin sensillum of the wing margin; wing nerve TSM(2)
Parent terms: is a wing campaniform sensillum; part of wing margin
